Organism: Mus musculus
Source: DoRothEA, low-confidence levels D and E
Confidence scale: A (highest, curated) to E (lowest, predicted from motifs or co-expression)

Confidence D, positive mode of regulation (141):
Abcc2, Acot10, Acot9, Alcam, Ampd3, Ankub1, Anxa2, Arap1, Arhgef3, Asb3, Brwd3, Cacna1e, Cacna2d4, Cacnb2, Capn2, Catsperb, Ccdc68, Ccdc97, Ceacam19, Col12a1, Coro2a, Cpvl, Cytip, Dchs2, Ddr2,
Ddx39b, Dlg2, Dlgap4, Dpysl2, Ebf1, Efcab7, Eif3f, Esr1, Ets1, Faim, Faiml, Fli1, Gab1, Gba1, Gipr, Gmfb, Golm2, H2az2, Hdac8, Hoxb13, Hpse2, Ifit2, Ift81, Igfbp4, Il20rb,
Ints5, Itpkb, Kcna2, Kcnj5, Kctd10, Kdm4c, Klhdc9, Klhl13, Lifr, Macf1, Mal2, Map3k8, Mapk10, Mctp1, Mdga1, Mecom, Megf11, Meis2, Mgll, Mid1, Morn3, Mrpl13, Mrpl44, Mrps10, Myo5a,
Ncoa2, Ndufb3, Nol11, Nr2f1, Nrep, Nrxn2, Nsd2, Orc6, Osmr, Paxbp1, Pde4a, Pde4b, Pdxk, Piezo2, Pih1d2, Plcl1, Pls3, Pnpla1, Prpf31, Prss23, Pthlh, Rapgef2, Rerg, Rergl, Rho,
Rnf138, Rnf138rt1, Rp1, Rpgr, Rpl6, Sema3a, Serpinb5, Slc1a1, Slc35f2, Slc38a1, Slc4a5, Slc8a3, Slpi, Smurf2, Snx16, Spata13, Spred2, Stard4, Stx6, Sucnr1, Svil, Tars1, Timm9, Tle3, Tmem19,
Tmtc1, Tnip1, Tpd52, Trio, Trpc3, Tsc22d3, Tuba1c, Ube3b, Vps51, Vti1a, Wipf1, Zbtb20, Zfp462, Zfp827, Zmym3, Zp3

Transcription factor: Zzz3 (zinc finger, ZZ domain containing 3)
